Organism: Caenorhabditis elegans
Source: WormEnrichr library Coexpression Predicted GO Biological Process 2018
Set type: genes predicted for the term from their co-expression with genes already linked to it

Genes (200):
spe-4 ncr-2 uggt-2 F26A1.4 acdh-8 dhhc-12 cnnm-5 ttbk-2.2 C33F10.12 C56A3.8 twk-37 T21G5.1 spe-41 ZK354.2 ant-1.4 kin-5 kmo-2 F26E4.5 C49C8.1 D2045.5 W03G9.5 acl-13 elo-8 abt-5 Y47G6A.13
H05L14.1 fog-3 C02G6.2 kin-14 scrm-5 ttbk-2.1 T06C10.3 W03A5.1 Y52D5A.2 C55C3.4 snf-9 W01B6.5 R05H5.4 snf-10 F22B3.8 B0524.2 glna-3 F38E1.3 cdc-25.4 ect-2 K06H7.8 wht-8 C50F4.10 abt-6 clp-3
D2024.1 gsp-3 Y43C5B.2 F32B4.2 rpn-6.2 mps-3 ttbk-8.2 ZK622.1 clp-6 snf-7 F59A6.4 C28A5.6 C08F8.6 B0218.5 cysl-4 T25B9.5 aqp-3 T11F8.4 C14C10.1 nape-2 scrm-6 frk-1 C56G2.5 C35E7.10 F56F4.3
immt-2 msp-38 wht-5 B0207.7 T05F1.8 spe-6 F36H12.9 T15B12.2 pck-3 ZK1251.3 ZC581.7 C18H7.4 C10G11.8 W06F12.3 kin-24 K11C4.1 F37A4.5 spe-55 F21F3.2 C09D4.3 hcp-2 C27D6.11 Y106G6E.1 M05D6.1 ZK507.1
T19D12.5 ant-1.3 Y116A8C.24 Y69E1A.3 F35C11.3 ZK666.8 spe-19 F23C8.8 F41G3.5 ttbk-8.1 C06A8.6 F33D11.7 F25F2.1 C05C12.1 R11E3.1 K07A3.3 Y69F12A.1 R10D12.10 C25A8.5 ZK596.2 cbs-2 marc-1 F26A1.3 spe-21 Y71G12B.27
wht-6 rnh-1.1 alg-3 spe-8 Y38H8A.4 catp-4 msp-77 wht-4 sulp-6 Y71F9AL.2 spe-15 ZK945.8 T25B9.4 glo-4 C28F5.4 elo-7 spe-12 cyc-2.2 ZK970.8 alg-4 fer-1 scrm-8 F53C3.1 gcy-2 K09E4.1
cnnm-4 tat-3 gsp-4 fis-1 T09B4.7 C27A7.5 kin-26 cpb-1 Y39G8C.2 ZC581.2 W02B12.12 Y106G6D.4 scrm-7 nkb-2 marc-2 T05A7.6 ZK354.6 C03C10.2 Y65B4A.9 dot-1.3 C14A4.13 mib-1 C55B7.10 snf-2 spe-10
T05C12.1 abt-1 gskl-2 K09B11.5 R13H9.6 F57B9.8 M7.7 F59A3.8 F23C8.7 kin-35 spe-5 anp-1 hecw-1 cpb-2 his-70 C27D8.1 cyn-2 tag-344 C34B2.3 ZK507.3 kin-21 tag-191 tag-314 snf-5 spe-17

Gene set: aromatic compound biosynthetic process (GO:0019438)
